Organism: Xenopus tropicalis
Source: Gene Ontology annotations
Aspect: biological process
Evidence codes: IBA biological aspect of ancestor

Genes annotated directly: involved in, IBA (4):
aifm3 casp3.2 casp7 XB5812047

Further genes annotated to more specific terms (10):
dicer1, dnase2, endog, dffb, xkr6, exog, xkr8, xkr4, xkr7, dnase2b

GO term: execution phase of apoptosis
A stage of the apoptotic process that starts with the controlled breakdown of the cell through the action of effector caspases or other effector molecules (e.g. cathepsins, calpains etc.). Key steps of the execution phase are rounding-up of the cell, retraction of pseudopodes, reduction of cellular volume (pyknosis), chromatin condensation, nuclear fragmentation (karyorrhexis), plasma membrane blebbing and fragmentation of the cell into apoptotic bodies. When the execution phase is completed, the cell has died.
Identifier: GO:0097194
Synonyms: execution phase of apoptotic process
Parent terms: is a cellular process; part of apoptotic process
Child terms with annotated genes: cellular component disassembly involved in execution phase of apoptosis (6); phosphatidylserine exposure on apoptotic cell surface (4)
